# Premature beats

Organism: Homo sapiens
Source: Enrichr library PheWeb 2019
Set type: genes mapped to variants associated with a trait
Resource: http://pheweb.sph.umich.edu/

Genes (21):
FOXG1, GRAP2, HEMK2, LPP, CDH9, NPHS1, DLGAP2, GALNS, RP11-307N16.6, TLX1, PTP4A1, SPATA13, RBFOX1, PRKCA, ANK2, LGSN, MYOZ2, FRMPD4, FRAS1, MYT1L, GRM2
